# JTP 4819

Organism: Homo sapiens
Source: Harmonizome dataset CTD Gene-Chemical Interactions
Set type: chemical
Association: gene-chemical associations by manual literature curation
Measurement: association by literature curation

Genes (10):
AGT AVP KNG1 MAPK1 MAPK3 NTS OXT PREP TAC1 TRH

Link: http://ctdbase.org/detail.go?type=chem&acc=C094211
